ZNF71
Homo sapiens, miEAA, miRTarBase mature

microRNAs (21):
hsa-miR-664a-5p, hsa-miR-590-3p, hsa-miR-6765-3p, hsa-miR-3678-3p, hsa-miR-744-3p, hsa-miR-6516-5p, hsa-miR-4774-3p, hsa-miR-31-3p, hsa-miR-576-5p, hsa-miR-193b-3p, hsa-miR-4263, hsa-miR-4775, hsa-miR-3135a, hsa-miR-4735-5p, hsa-miR-431-5p, hsa-miR-4781-3p, hsa-miR-1273h-3p, hsa-miR-6501-5p, hsa-miR-4423-5p, hsa-miR-298, hsa-miR-4794
